Organism: Mus musculus
Source: miEAA, GO Annotations indirect mature

microRNAs (33):
mmu-miR-129-5p mmu-miR-136-5p mmu-miR-148a-3p mmu-miR-148b-3p mmu-miR-152-3p mmu-miR-15a-5p mmu-miR-19b-3p mmu-miR-24-3p mmu-miR-297a-5p mmu-miR-297b-5p mmu-miR-297c-5p mmu-miR-301b-3p mmu-miR-3065-5p mmu-miR-30a-5p mmu-miR-30b-5p mmu-miR-30c-5p mmu-miR-30d-5p mmu-miR-30e-5p mmu-miR-3108-5p mmu-miR-324-3p mmu-miR-329-3p mmu-miR-340-5p mmu-miR-362-3p mmu-miR-384-5p mmu-miR-466f-3p
mmu-miR-466i-3p mmu-miR-466m-3p mmu-miR-466o-3p mmu-miR-504-5p mmu-miR-541-5p mmu-miR-568 mmu-miR-664-3p mmu-miR-703

microRNA set: mammary duct terminal end bud growth (GO:0060763)
